# autosomal recessive spinocerebellar ataxia 15

Organism: Mus musculus
Source: Alliance of Genome Resources disease annotations
Evidence codes: IEA electronic annotation

An autosomal recessive cerebellar ataxia that has material basis in homozygous mutation in the RUBCN gene on chromosome 3q29.

Associated genes (1):
- Rubcn (RUN domain and cysteine-rich domain containing, Beclin 1-interacting protein): implicated via orthology, IEA based on RUBCN (Hsa)

Identifier: DOID:0080057
Synonyms: Salih ataxia; SCAR15
Parent terms: is a autosomal recessive cerebellar ataxia
